Set: Abnormal Vitelline Vasculature Morphology MP:0003229
Species: Mus musculus
Database: Enrichr library MGI Mammalian Phenotype Level 4 2024
Set type: genes associated with a phenotype
Resource: http://www.informatics.jax.org/

Genes (143):
- Tgfb1 (transforming growth factor, beta 1)
- Adam10 (a disintegrin and metallopeptidase domain 10)
- Cdh5 (cadherin 5)
- Cep20 (centrosomal protein 20)
- Fhod3 (formin homology 2 domain containing 3)
- Tek (TEK receptor tyrosine kinase)
- Supt20 (SPT20 SAGA complex component)
- Mapk7 (mitogen-activated protein kinase 7)
- F2 (coagulation factor II)
- Zfp148 (zinc finger protein 148)
- Atp7a (ATPase, copper transporting, alpha polypeptide)
- Kctd10 (potassium channel tetramerisation domain containing 10)
- Itgav (integrin alpha V)
- Plpp3 (phospholipid phosphatase 3)
- Tjp1 (tight junction protein 1)
- Amot (angiomotin)
- Nkx2-5 (NK2 homeobox 5)
- Capns1 (calpain, small subunit 1)
- Vcan (versican)
- Rnf7 (ring finger protein 7)
- Flnc (filamin C, gamma)
- Atp1b1 (ATPase, Na+/K+ transporting, beta 1 polypeptide)
- Pik3ca (phosphatidylinositol-4,5-bisphosphate 3-kinase catalytic subunit alpha)
- Pdgfra (platelet derived growth factor receptor, alpha polypeptide)
- Aph1a (aph1 homolog A, gamma secretase subunit)
- Mdh2 (malate dehydrogenase 2, NAD (mitochondrial))
- Angptl6 (angiopoietin-like 6)
- Ipo9 (importin 9)
- Cubn (cubilin)
- Gtf2ird1 (general transcription factor II I repeat domain-containing 1)
- F2r (coagulation factor II thrombin receptor)
- Zfp36l1 (zinc finger protein 36, C3H type-like 1)
- Enpp2 (ectonucleotide pyrophosphatase/phosphodiesterase 2)
- Glmn (glomulin, FKBP associated protein)
- Mtap (methylthioadenosine phosphorylase)
- Asb2 (ankyrin repeat and SOCS box-containing 2)
- Hus1 (HUS1 checkpoint clamp component)
- Kat2a (K(lysine) acetyltransferase 2A)
- Palb2 (partner and localizer of BRCA2)
- Tbx3 (T-box 3)
- Eng (endoglin)
- Rgcc (regulator of cell cycle)
- Rspo3 (R-spondin 3)
- Flt1 (FMS-like tyrosine kinase 1)
- Mlst8 (MTOR associated protein, LST8 homolog (S. cerevisiae))
- Nog (noggin)
- Ripk3 (receptor-interacting serine-threonine kinase 3)
- Zmiz1 (zinc finger, MIZ-type containing 1)
- Rpl38 (ribosomal protein L38)
- Slc30a9 (solute carrier family 30 (zinc transporter), member 9)
- Klf6 (Kruppel-like transcription factor 6)
- Rasa1 (RAS p21 protein activator 1)
- Sass6 (SAS-6 centriolar assembly protein)
- Slc8a1 (solute carrier family 8 (sodium/calcium exchanger), member 1)
- Mecr (mitochondrial trans-2-enoyl-CoA reductase)
- Parva (parvin, alpha)
- Acvrl1 (activin A receptor, type II-like 1)
- Hira (histone cell cycle regulator)
- Map3k7 (mitogen-activated protein kinase kinase kinase 7)
- Ubr4 (ubiquitin protein ligase E3 component n-recognin 4)
- Ihh (Indian hedgehog)
- Setd2 (SET domain containing 2)
- Adm (adrenomedullin)
- Tgfbr2 (transforming growth factor, beta receptor II)
- Fn1 (fibronectin 1)
- Hacd2 (3-hydroxyacyl-CoA dehydratase 2)
- Tbx20 (T-box 20)
- Aldh1a2 (aldehyde dehydrogenase family 1, subfamily A2)
- Got2 (glutamatic-oxaloacetic transaminase 2, mitochondrial)
- Crb2 (crumbs family member 2)
- Ccm2 (cerebral cavernous malformation 2)
- Erbb2 (erb-b2 receptor tyrosine kinase 2)
- Aggf1 (angiogenic factor with G patch and FHA domains 1)
- Slc20a1 (solute carrier family 20, member 1)
- Wnk1 (WNK lysine deficient protein kinase 1)
- Rev3l (REV3 like, DNA directed polymerase zeta catalytic subunit)
- Ptpn12 (protein tyrosine phosphatase, non-receptor type 12)
- Foxo1 (forkhead box O1)
- Ptprj (protein tyrosine phosphatase receptor type J)
- Vegfa (vascular endothelial growth factor A)
- Pofut1 (protein O-fucosyltransferase 1)
- Dot1l (DOT1 like histone lysine methyltransferase)
- Gatad2a (GATA zinc finger domain containing 2A)
- Cdh2 (cadherin 2)
- Elp1 (elongator complex protein 1)
- Fosl1 (fos-like antigen 1)
- Numb (NUMB endocytic adaptor protein)
- Smo (smoothened, frizzled class receptor)
- Rad9a (RAD9 checkpoint clamp component A)
- Ptprb (protein tyrosine phosphatase receptor type B)
- Npm1 (nucleophosmin 1)
- Zfpm1 (zinc finger protein, multitype 1)
- Rasip1 (Ras interacting protein 1)
- Piezo1 (piezo-type mechanosensitive ion channel component 1)
- F3 (coagulation factor III, tissue factor)
- Poglut1 (protein O-glucosyltransferase 1)
- Itgb8 (integrin beta 8)
- Phgdh (3-phosphoglycerate dehydrogenase)
- Ankmy2 (ankyrin repeat and MYND domain containing 2)
- Mib1 (MIB E3 ubiquitin protein ligase 1)
- ERVFRD-1
- Tmem100 (transmembrane protein 100)
- Myh9 (myosin, heavy polypeptide 9, non-muscle)
- Itga5 (integrin alpha 5 (fibronectin receptor alpha))
- Pigq (phosphatidylinositol glycan anchor biosynthesis, class Q)
- Mef2c (myocyte enhancer factor 2C)
- Gna13 (guanine nucleotide binding protein, alpha 13)
- Ovol2 (ovo like zinc finger 2)
- Ncoa6 (nuclear receptor coactivator 6)
- Tmod1 (tropomodulin 1)
- Qki (quaking, KH domain containing RNA binding)
- Dll4 (delta like canonical Notch ligand 4)
- Setd5 (SET domain containing 5)
- Rb1cc1 (RB1-inducible coiled-coil 1)
- Shc1 (src homology 2 domain-containing transforming protein C1)
- Angpt1 (angiopoietin 1)
- Pkn2 (protein kinase N2)
- Dlc1 (deleted in liver cancer 1)
- Epas1 (endothelial PAS domain protein 1)
- Alg10 (ALG10 alpha-1,2-glucosyltransferase)
- Arap3 (ArfGAP with RhoGAP domain, ankyrin repeat and PH domain 3)
- Abi1 (abl interactor 1)
- Prdm6 (PR domain containing 6)
- Fgfrl1 (fibroblast growth factor receptor-like 1)
- Ncstn (nicastrin)
- Smad5 (SMAD family member 5)
- Jag1 (jagged 1)
- Mpi (mannose phosphate isomerase)
- Paxip1 (PAX interacting (with transcription-activation domain) protein 1)
- Efnb2 (ephrin B2)
- Stk11 (serine/threonine kinase 11)
- Pam (peptidylglycine alpha-amidating monooxygenase)
- Mecom (MDS1 and EVI1 complex locus)
- Braf (B-Raf proto-oncogene, serine/threonine kinase)
- Lemd3 (LEM domain containing 3)
- Pros1 (protein S (alpha))
- Aip (aryl-hydrocarbon receptor-interacting protein)
- Sptbn1 (spectrin beta, non-erythrocytic 1)
- Senp1 (SUMO1/sentrin specific peptidase 1)
- Ptk2 (PTK2 protein tyrosine kinase 2)
- Erf (Ets2 repressor factor)
- Ep300 (E1A binding protein p300)
- Ccnf (cyclin F)
